GO term: glycoprotein biosynthetic process
Species: Candida tropicalis MYA-3404
Database: Gene Ontology annotations
Description: The chemical reactions and pathways resulting in the formation of glycoproteins, a protein that contains covalently bound glycose (i.e. monosaccharide) residues; the glycose occurs most commonly as oligosaccharide or fairly small polysaccharide but occasionally as monosaccharide.
Identifier: GO:0009101
Synonyms: glycoprotein anabolism; glycoprotein biosynthesis; glycoprotein formation; glycoprotein synthesis
Parent terms: is a macromolecule biosynthetic process; is a glycoprotein metabolic process; is a carbohydrate derivative biosynthetic process
Child terms with annotated genes: protein N-linked glycosylation (10); N-glycan processing (3); protein O-linked glycosylation (13); cell wall glycoprotein biosynthetic process (11)
Aspect: biological process
Evidence codes: IEA electronic annotation

Genes annotated directly: acts upstream of or within, IEA (9):
GDA1 KRE5 MNN2 MNN21 MNN22 MNN23 MNN24 MNN26 PMR1

Further genes annotated to more specific terms (28):
ANP1, BMT3, CTRG_00792, CTRG_01013, CTRG_01910, CTRG_05630, CWH41, DPM1, DPM2, DPM3, KTR2, KTR4, MNN10, MNN11, MNN4, MNN4-4, MNN9, MNS1, MNT1, MNT2, MNT3, OCH1, PMT1, PMT2, PMT4,
PMT5, PMT6, VRG4
